Organism: Rattus norvegicus
Source: Gene Ontology annotations
Aspect: molecular function
Evidence codes: ISO sequence orthology

Genes annotated directly (1):
- Masp2 (MBL associated serine protease 2): enables, ISO

GO term: complement component C4b binding
Binding to a C4b product of the classical complement cascade.
Identifier: GO:0001855
Parent terms: is a opsonin binding; is a complement binding
